Organism: Homo sapiens
Source: Enrichr library BioPlex 2017
Set type: proteins that physically interact with the named protein or belong to its complex
Resource: http://bioplex.hms.harvard.edu/

Genes (16):
- PHKG2 (phosphorylase kinase catalytic subunit gamma 2)
- FBXO30 (F-box protein 30)
- TTC1 (tetratricopeptide repeat domain 1)
- ATP2A1 (ATPase sarcoplasmic/endoplasmic reticulum Ca2+ transporting 1)
- EXOC5 (exocyst complex component 5)
- MAGEA1 (MAGE family member A1)
- CCDC85C (coiled-coil domain containing 85C)
- ATF7IP (activating transcription factor 7 interacting protein)
- WASHC3 (WASH complex subunit 3)
- VHL (von Hippel-Lindau tumor suppressor)
- FAF2 (Fas associated factor family member 2)
- EXOC4 (exocyst complex component 4)
- SUV39H1 (SUV39H1 histone lysine methyltransferase)
- CLPB (ClpB family mitochondrial disaggregase)
- MCUB (mitochondrial calcium uniporter dominant negative subunit beta)
- ACOT9 (acyl-CoA thioesterase 9)

Gene set: SETDB1
